manganese ion export across plasma membrane
Rattus norvegicus, Gene Ontology annotations

The directed movement of manganese ions from inside of a cell, across the plasma membrane and into the extracellular region.

Identifier: GO:0140048
Synonyms: manganese ion export from cell
Parent terms: is a manganese ion transmembrane transport; is a export across plasma membrane
Aspect: biological process
Evidence codes: IEA electronic annotation; ISO sequence orthology

Genes annotated directly (1):
- Slc30a10 (solute carrier family 30, member 10): involved in, IEA; ISO
